Organism: Homo sapiens
Source: RegNetwork

Targets (3):
DBP, ALB, NPPB

Regulator: TEF (TEF transcription factor, PAR bZIP family member)
